Capnocytophaga ochracea DSM 7271: curated Gene Ontology annotations
Source: UniProt-GOA
Evidence codes: EXP inferred from experiment; IMP mutant phenotype

single-species biofilm formation (biological process, GO:0044010)
- Coch_1216 (S-ribosylhomocysteine lyase): involved in, IMP PMID:26800339

cysteate synthase activity (molecular function, GO:0044686)
- capA (Cysteate synthase): enables, EXP PMID:35414181
